Gene set: Tubulin/FtsZ, C-terminal
Species: Homo sapiens
Database: Harmonizome dataset InterPro Predicted Protein Domain Annotations
Link: https://www.ebi.ac.uk/interpro/entry/IPR008280
Set type: protein domain
Association: protein-protein domain associations by sequence similarity to domain signatures
Measurement: association by computational motif search

Genes (21):
TUBA3E, TUBA1C, TUBB4B, TUBAL3, TUBD1, TUBG1, TUBB, TUBB3, TUBG2, TUBA3D, TUBB4A, TUBA1A, TUBE1, EHHADH, TUBB6, TUBB2B, TUBB8, TUBB2A, TUBA4A, TUBB1, TUBA1B
